Organism: Caenorhabditis elegans
Source: TransmiR v3, ChIP-seq

Level 1: binding at a predicted promoter (81):
- cel-lin-4
- cel-mir-1
- cel-mir-1021
- cel-mir-124
- cel-mir-1824
- cel-mir-1829b
- cel-mir-1829c
- cel-mir-1830
- cel-mir-1832a
- cel-mir-1833
- cel-mir-2210
- cel-mir-2211
- cel-mir-2216
- cel-mir-2221
- cel-mir-230
- cel-mir-233
- cel-mir-235
- cel-mir-236
- cel-mir-239a
- cel-mir-239b
- cel-mir-243
- cel-mir-245
- cel-mir-246
- cel-mir-249
- cel-mir-253
- cel-mir-254
- cel-mir-261
- cel-mir-269
- cel-mir-271
- cel-mir-34
- cel-mir-354
- cel-mir-356a
- cel-mir-42
- cel-mir-43
- cel-mir-45
- cel-mir-46
- cel-mir-48
- cel-mir-4806
- cel-mir-4812
- cel-mir-4920
- cel-mir-4922-2
- cel-mir-4926
- cel-mir-4927
- cel-mir-4929
- cel-mir-50
- cel-mir-51
- cel-mir-52
- cel-mir-53
- cel-mir-5545
- cel-mir-5549
- cel-mir-5550
- cel-mir-5592-2
- cel-mir-5595
- cel-mir-57
- cel-mir-58a
- cel-mir-60
- cel-mir-62
- cel-mir-63
- cel-mir-70
- cel-mir-72
- cel-mir-75
- cel-mir-787
- cel-mir-790
- cel-mir-793
- cel-mir-799
- cel-mir-80
- cel-mir-8186-1
- cel-mir-8187
- cel-mir-8190
- cel-mir-8192
- cel-mir-82
- cel-mir-8201
- cel-mir-8206
- cel-mir-8207
- cel-mir-8208
- cel-mir-8209
- cel-mir-8210
- cel-mir-8211
- cel-mir-8212
- cel-mir-84
- cel-mir-86

Level 2: binding at a promoter supported by high-throughput data (34):
- cel-mir-2215
- cel-mir-800
- cel-mir-35
- cel-mir-4934
- cel-mir-392
- cel-let-7
- cel-mir-228
- cel-mir-38
- cel-mir-79
- cel-mir-264
- cel-mir-61
- cel-mir-47
- cel-mir-241
- cel-mir-229
- cel-mir-41
- cel-mir-2207
- cel-mir-54
- cel-mir-56
- cel-mir-66
- cel-mir-5551
- cel-mir-65
- cel-mir-37
- cel-mir-74
- cel-mir-44
- cel-mir-36
- cel-mir-5547
- cel-mir-39
- cel-mir-73
- cel-mir-64
- cel-mir-40
- cel-mir-55
- cel-mir-250
- cel-mir-232
- cel-mir-8186-2

Transcription factor: zfp-1 (Zinc finger protein zfp-1)
